# Sendai Virus Infection

Organism: Homo sapiens
Source: Harmonizome dataset DisGeNET Gene-Disease Associations
Set type: disease
Association: gene-disease associations curated from genetic association studies
Measurement: genetic association by data aggregation from genome-wide association and other genetic association studies

Genes (25):
C3AR1, C5AR1, CTNNB1, DHX58, DUSP1, EPHA3, FOXJ1, IFIH1, IFNB1, IFNL1, IFT54, ILRUN, IRF2, IRF3, MAPK8IP1, MUL1, NLRP3, PLAAT4, RIGI, ROBO3, SCGB1A1, TANK, TNF, TRAF3, WDR5

Link: https://www.disgenet.org/browser/0/1/0/C1319860
